# establishment of viral latency

Organism: Homo sapiens
Source: miEAA, miRPathDB GO Biological process mature

microRNAs (2):
- hsa-miR-100-5p
- hsa-miR-7978
